Organism: Mus musculus
Source: miEAA, miRPathDB GO Biological process mature

microRNAs (6):
mmu-miR-148a-3p, mmu-miR-148b-3p, mmu-miR-152-3p, mmu-miR-1960, mmu-miR-378a-3p, mmu-miR-509-5p

microRNA set: positive regulation of cytokine production involved in immune response
